Gene set: LINC02796
Species: Homo sapiens
Database: Enrichr library lncHUB lncRNA Co-Expression
Set type: genes whose expression correlates most with the named gene across public RNA-seq samples
Resource: https://amp.pharm.mssm.edu/lnchub/

Genes (100):
PHF6, KPNA4, FRRS1, MMS22L, FSCB, ATP13A3, AGO2, PBOV1, SUGT1, ADAM20, PTBP3, SKP2, FZD6, ACOX1, ASIC5, OTULIN, LIMD1, SENP5, CXCL8, TAS2R31, DHX36, FSIP2, GRHL1, CXCL5, SPAM1,
TAS2R46, HAS3, F11R, SLC44A5, DIPK2A, MARK1, MEMO1, ADAM10, NFAT5, SLC38A2, BRAF, GABRE, HCAR2, TAS2R13, IL1B, SGPL1, TP63, INTS6, TAS2R50, ARL13A, FAM47A, OPA1, ADAM17, SLC9C1, POU6F2,
SMAD5, GPR52, ACAP2, HCAR3, CCSER1, ZNF91, PARD6G, DGKH, DLG1, METTL8, PERP, NECTIN1, TREML4, TDG, NAA25, TMTC3, USP31, PKP1, TAS2R30, IQCM, ADAMTS20, TAMM41, DLEU7, GAN, GJB7,
PGAP1, UBA6, SPAST, TANC2, DSPP, ARL5B, OR13H1, TSC22D2, CHORDC1, DDIAS, CD200R1L, FBXO45, TAS2R19, UBXN7, RNF168, TBL1XR1, WNT5A, SACK1B, WNT7B, MAPK6, ZNF66, CLDN20, TEX47, TET3, TMEM154
